Organism: Homo sapiens
Source: Harmonizome dataset CORUM Protein Complexes
Set type: protein complex
Association: protein-protein complex associations from curated complexes
Measurement: association by literature curation

Genes (11):
GSE1, GTF2I, HDAC1, HDAC2, HMG20B, KDM1A, PHF21A, RCOR1, ZMYM2, ZMYM3, ZNF217

Gene set: anti-BHC110 complex
Link: http://mips.helmholtz-muenchen.de/genre/proj/corum/complexdetails.html?id=633
